Organism: Mus musculus
Source: Gene Ontology annotations
Aspect: molecular function
Evidence codes: IBA biological aspect of ancestor; IEA electronic annotation; ISO sequence orthology; ISS sequence or structural similarity

Genes annotated directly (2):
- Elac1 (elaC ribonuclease Z 1): enables, IEA; ISS; IBA; ISO
- Elac2 (elaC ribonuclease Z 2): enables, IEA; ISS; IBA

GO term: 3'-tRNA processing endoribonuclease activity
Catalysis of the endonucleolytic cleavage of RNA, removing extra 3' nucleotides from tRNA precursor, generating 3' termini of tRNAs. A 3'-hydroxy group is left at the tRNA terminus and a 5'-phosphoryl group is left at the trailer molecule.
Identifier: GO:0042781
Synonyms: 3' tRNA processing endoribonuclease activity; 3' tRNase activity; tRNA 3' endonuclease activity
Parent terms: is a tRNA-specific ribonuclease activity; is a RNA endonuclease activity producing 5'-phosphomonoesters, hydrolytic mechanism
